Organism: Homo sapiens
Source: DSigDB
Evidence: approved drug, PubChem bioassay activity

Targets (2):
- GABBR1 (gamma-aminobutyric acid type B receptor subunit 1)
- GABBR2 (gamma-aminobutyric acid type B receptor subunit 2)

Compound: Sodium oxybate
